Organism: Saccharomyces cerevisiae S288C
Source: Saccharomyces Genome Database phenotype annotations (part 1 of 2)

Genes whose perturbation gives this phenotype (243):
- ACE2: null, classical genetics, scalloped colony edges and roughened surface; phenotype observed in native W303 background (bud4), b PMID:15947194; null, homozygous diploid, scalloped colony edges and roughened surface; phenotype observed in both native W303 background (bud PMID:15947194; null, systematic mutation set, YP sucrose plates, larger, smoother colonies compared to the fully wrinkled appearance of wt colonies PMID:22882838
- ACL4: null, systematic mutation set, YP sucrose plates, smaller colonies but with a fully wrinkled appearance like wt colonies PMID:22882838
- ADA2: null, systematic mutation set, YP sucrose plates, smaller colonies but with a fully wrinkled appearance like wt colonies PMID:22882838
- ADH1: null, systematic mutation set, YP sucrose plates, small and smooth colonies compared to the fully wrinkled appearance of wt colonies PMID:22882838
- AIM22: null, systematic mutation set, YP sucrose plates, semi-smooth morphology compared to the fully wrinkled appearance of wt colonies PMID:22882838
- AIM44: null, systematic mutation set, YP sucrose plates, smaller, semi-smooth colonies compared to the fully wrinkled appearance of wt colonies PMID:22882838
- AMD1 (AMP deaminase): null, systematic mutation set, YP sucrose plates, semi-smooth morphology compared to the fully wrinkled appearance of wt colonies PMID:22882838
- AMN1: null, systematic mutation set, YP sucrose plates, semi-smooth morphology compared to the fully wrinkled appearance of wt colonies PMID:22882838
- APN1: null, systematic mutation set, YP sucrose plates, crater like wrinkly colony morphology compared to the wrinkled appearance of wt colonies PMID:22882838
- ARC18: null, systematic mutation set, YP sucrose plates, smaller colonies but with a fully wrinkled appearance like wt colonies PMID:22882838
- ARD1: null, systematic mutation set, YP sucrose plates, semi-smooth morphology compared to the fully wrinkled appearance of wt colonies PMID:22882838
- ARG3: null, systematic mutation set, YP sucrose plates, semi-smooth morphology compared to the fully wrinkled appearance of wt colonies PMID:22882838
- ARG8: null, systematic mutation set, YP sucrose plates, smaller and smoother colonies compared to the fully wrinkled appearance of wt colonies PMID:22882838
- ARL3: null, systematic mutation set, YP sucrose plates, semi-smooth and small colonies compared to the fully wrinkled appearance of wt colonies PMID:22882838
- ARP8 (Arp8p): null, systematic mutation set, YP sucrose plates, semi-smooth and small colonies compared to the fully wrinkled appearance of wt colonies PMID:22882838
- ASH1: null, systematic mutation set, YP sucrose plates, semi-smooth morphology compared to the fully wrinkled appearance of wt colonies PMID:22882838
- ATC1: null, systematic mutation set, YP sucrose plates, semi-smooth morphology compared to the fully wrinkled appearance of wt colonies PMID:22882838
- ATG10: null, systematic mutation set, YP sucrose plates, semi-smooth morphology compared to the fully wrinkled appearance of wt colonies PMID:22882838
- ATG41: null, systematic mutation set, YP sucrose plates, smooth edges compared to the fully wrinkled appearance of wt colonies PMID:22882838
- ATP16: null, systematic mutation set, YP sucrose plates, semi-smooth and small colonies compared to the fully wrinkled appearance of wt colonies PMID:22882838
- ATP18: null, systematic mutation set, YP sucrose plates, smaller colonies but with a fully wrinkled appearance like wt colonies PMID:22882838
- AVT1: null, systematic mutation set, YP sucrose plates, semi-smooth morphology compared to the fully wrinkled appearance of wt colonies PMID:22882838
- BLS1: null, systematic mutation set, YP sucrose plates, altered morphology compared to the wrinkled appearance of wt colonies PMID:22882838
- BMH2: null, systematic mutation set, YP sucrose plates, larger, smoother colonies compared to the fully wrinkled appearance of wt colonies PMID:22882838
- BRO1: null, systematic mutation set, YP sucrose plates, larger colonies, with semi-smooth morphology compared to the wrinkled appearance of wt colonies PMID:22882838
- BUD8: null, classical genetics, decrease in the degree of colony structure relative to wt in late stage (day 5) colonies of F13, a s PMID:39637084
- BZZ1: null, systematic mutation set, YP sucrose plates, semi-smooth morphology compared to the fully wrinkled appearance of wt colonies PMID:22882838
- CBK1: null, classical genetics, crinkled colonies with many surface invaginations and a dry appearance PMID:10970846; null, classical genetics, scalloped colony edges and roughened surface; phenotype observed in native W303 background (bud4), b PMID:15947194; null, homozygous diploid, scalloped colony edges and roughened surface; phenotype observed in both native W303 background (bud PMID:15947194
- CBP2: null, systematic mutation set, YP sucrose plates, abnormal colony morphology and very little growth compared to the wrinkled appearance of wt colonies PMID:22882838
- CCW14: null, systematic mutation set, YP sucrose plates, semi-smooth and small colonies compared to the fully wrinkled appearance of wt colonies PMID:22882838
- CCW22: null, systematic mutation set, YP sucrose plates, semi-smooth morphology compared to the fully wrinkled appearance of wt colonies PMID:22882838
- CDC50: null, systematic mutation set, YP sucrose plates, smaller and smoother colonies compared to the fully wrinkled appearance of wt colonies PMID:22882838
- CDC73: null, systematic mutation set, YP sucrose plates, semi-smooth morphology compared to the fully wrinkled appearance of wt colonies PMID:22882838
- CDH1: null, systematic mutation set, YP sucrose plates, wrinkled only on the edges compared to the fully wrinkled appearance of wt colonies PMID:22882838
- CIN10 (Cin10p): null, systematic mutation set, YP sucrose plates, semi-smooth morphology compared to the fully wrinkled appearance of wt colonies PMID:22882838
- CIS3: null, classical genetics, decrease in the degree of colony structure relative to wt in late stage (day 5) colonies of F13, a s PMID:39637084
- CLN1: null, classical genetics, YEPLD medium (YEPD with low (0.5%) dextrose), morphology of the mutant colony is simpler than that of wild type PMID:20107600
- CLN2: null, systematic mutation set, YP sucrose plates, smooth edges compared to the fully wrinkled appearance of wt colonies PMID:22882838
- DAD3: null, systematic mutation set, YP sucrose plates, semi-smooth morphology compared to the fully wrinkled appearance of wt colonies PMID:22882838
- DFG16: null, classical genetics, colonies display increased wrinkleness compared to wt PMID:22882838; null, systematic mutation set, YP sucrose plates, smooth colonies compared to the fully wrinkled appearance of wt colonies PMID:22882838
- DIG1 (Dig1p): null, classical genetics, increase in the degree of colony structure relative to wt in late stage colonies of F13, a strain wi PMID:39637084
- DUG2: null, systematic mutation set, YP sucrose plates, semi-smooth morphology compared to the fully wrinkled appearance of wt colonies PMID:22882838
- ELP4: null, classical genetics, YEPLD medium (YEPD with low (0.5%) dextrose), morphology of the mutant colony is simpler than that of wild type PMID:20107600; null, systematic mutation set, YP sucrose plates, semi-smooth and small colonies compared to the fully wrinkled appearance of wt colonies PMID:22882838
- EMI1: null, systematic mutation set, YP sucrose plates, smaller colonies but with a fully wrinkled appearance like wt colonies PMID:22882838
- END3 (End3p): null, systematic mutation set, YP sucrose plates, altered morphology compared to the wrinkled appearance of wt colonies PMID:22882838
- FLO11: null, classical genetics, null exhibits smooth colonies as opposed to fluffy wild-type PMID:19160455; null, classical genetics, YEPLD medium (YEPD with low (0.5%) dextrose), morphology of the mutant colony is simpler than that of wild type PMID:20107600; null, systematic mutation set, YP sucrose plates, semi-smooth morphology compared to the fully wrinkled appearance of wt colonies PMID:22882838; 2 more
- FLO8: null, systematic mutation set, YP sucrose plates, semi-smooth morphology compared to the fully wrinkled appearance of wt colonies PMID:22882838
- FLX1 (flavin adenine dinucleotide transporter FLX1): null, systematic mutation set, YP sucrose plates, smooth colonies compared to the fully wrinkled appearance of wt colonies PMID:22882838
- FUM1 (fumarase FUM1): null, systematic mutation set, YP sucrose plates, very small, smooth colony compared to the wrinkled appearance of wt colonies PMID:22882838
- FYV12: null, systematic mutation set, YP sucrose plates, larger, smoother colonies compared to the fully wrinkled appearance of wt colonies PMID:22882838
- GAL83: null, systematic mutation set, YP sucrose plates, semi-smooth morphology compared to the fully wrinkled appearance of wt colonies PMID:22882838
- GDH1: null, systematic mutation set, YP sucrose plates, nice double wrinkliness compared to the wrinkled appearance of wt colonies PMID:22882838
- GIC2: null, classical genetics, galactose-containing media, colony ruffling is absent in filamentous growth inducing conditions PMID:32079658
- GID8: null, systematic mutation set, YP sucrose plates, semi-smooth morphology compared to the fully wrinkled appearance of wt colonies PMID:22882838
- GLN3: null, classical genetics, YEPLD medium (YEPD with low (0.5%) dextrose), morphology of the mutant colony is simpler than that of wild type PMID:20107600
- GPA2: null, systematic mutation set, YP sucrose plates, semi-smooth morphology compared to the fully wrinkled appearance of wt colonies PMID:22882838
- GSH2: null, systematic mutation set, YP sucrose plates, semi-smooth morphology compared to the fully wrinkled appearance of wt colonies PMID:22882838
- HEL2: null, systematic mutation set, YP sucrose plates, colonies are smaller with a wrinkled appearance similar to wt colonies PMID:22882838
- HMO1: null, systematic mutation set, YP sucrose plates, semi-smooth morphology compared to the fully wrinkled appearance of wt colonies PMID:22882838
- HMT1: null, systematic mutation set, YP sucrose plates, small and smooth colonies compared to the fully wrinkled appearance of wt colonies PMID:22882838
- HOG1: null, homozygous diploid, YEPLD medium (YEPD with low (0.5%) dextrose), morphology of the mutant colony is more complex than that of wild type PMID:20107600
- HRK1 (putative serine/threonine protein kinase HRK1): null, systematic mutation set, YP sucrose plates, smooth edges compared to the fully wrinkled appearance of wt colonies PMID:22882838
- HST1: null, systematic mutation set, YP sucrose plates, smooth colonies compared to the fully wrinkled appearance of wt colonies PMID:22882838
- HST3: null, systematic mutation set, YP sucrose plates, semi-smooth morphology compared to the fully wrinkled appearance of wt colonies PMID:22882838
- HTB2: null, systematic mutation set, YP sucrose plates, semi-smooth morphology compared to the fully wrinkled appearance of wt colonies PMID:22882838
- HUR1: null, systematic mutation set, YP sucrose plates, semi-smooth morphology compared to the fully wrinkled appearance of wt colonies PMID:22882838
- HYM1: null, classical genetics, scalloped colony edges and roughened surface; phenotype observed in native W303 background (bud4), b PMID:15947194; null, homozygous diploid, scalloped colony edges and roughened surface; phenotype observed in both native W303 background (bud PMID:15947194
- IDH2 (isocitrate dehydrogenase (NAD(+)) IDH2): null, systematic mutation set, YP sucrose plates, semi-smooth and small colonies compared to the fully wrinkled appearance of wt colonies PMID:22882838
- IES3: null, systematic mutation set, YP sucrose plates, semi-smooth and large colonies compared to the fully wrinkled appearance of wt colonies PMID:22882838
- ILT1: null, systematic mutation set, YP sucrose plates, semi-smooth morphology compared to the fully wrinkled appearance of wt colonies PMID:22882838
- INA17: null, systematic mutation set, YP sucrose plates, semi-smooth morphology compared to the fully wrinkled appearance of wt colonies PMID:22882838
- IOC4: null, systematic mutation set, YP sucrose plates, semi-smooth morphology compared to the fully wrinkled appearance of wt colonies PMID:22882838
- IRA1: null, homozygous diploid, YEPLD medium (YEPD with low (0.5%) dextrose), morphology of the mutant colony is more complex than that of wild type PMID:20107600; null, classical genetics, colonies have rough edges or papillae PMID:33901283; null, classical genetics, colonies have rough edged or papillae PMID:33901283
- IRA2 (Ras GTPase activating protein IRA2): null, classical genetics, colonies have rough edges or papillae PMID:33901283; null, classical genetics, colonies have rough edged or papillae PMID:33901283
- ISA2: null, systematic mutation set, YP sucrose plates, semi-smooth and small colonies compared to the fully wrinkled appearance of wt colonies PMID:22882838
- ISC1: null, systematic mutation set, YP sucrose plates, semi-smooth morphology compared to the fully wrinkled appearance of wt colonies PMID:22882838
- KIC1: null, classical genetics, scalloped colony edges and roughened surface; phenotype observed in native W303 background (bud4), b PMID:15947194; null, homozygous diploid, scalloped colony edges and roughened surface; phenotype observed in both native W303 background (bud PMID:15947194
- KSP1: null, systematic mutation set, YP sucrose plates, semi-smooth morphology compared to the fully wrinkled appearance of wt colonies PMID:22882838
- KTI11: null, systematic mutation set, YP sucrose plates, semi-smooth and small colonies compared to the fully wrinkled appearance of wt colonies PMID:22882838
- LDB17: null, systematic mutation set, YP sucrose plates, smaller and smoother colonies compared to the fully wrinkled appearance of wt colonies PMID:22882838
- LDS2: null, systematic mutation set, YP sucrose plates, semi-smooth morphology compared to the fully wrinkled appearance of wt colonies PMID:22882838
- LEU2: null, systematic mutation set, YP sucrose plates, larger, smoother colonies compared to the fully wrinkled appearance of wt colonies PMID:22882838
- MAK10: null, systematic mutation set, YP sucrose plates, semi-smooth morphology compared to the fully wrinkled appearance of wt colonies PMID:22882838
- MBP1: null, homozygous diploid, YPD, surface invaginations and roughness at the colony periphery, compared to normal smooth, lustrous col PMID:34346754
- MDM20: null, systematic mutation set, YP sucrose plates, semi-smooth and small colonies compared to the fully wrinkled appearance of wt colonies PMID:22882838
- MED1: null, systematic mutation set, YP sucrose plates, super wrinkly compared to the wrinkled appearance of wt colonies PMID:22882838
- MER1: null, systematic mutation set, YP sucrose plates, semi-smooth morphology compared to the fully wrinkled appearance of wt colonies PMID:22882838
- MFG1: null, systematic mutation set, YP sucrose plates, large and smooth colonies compared to the wrinkled appearance of wt colonies PMID:22882838
- MGA1: null, classical genetics, YEPLD medium (YEPD with low (0.5%) dextrose), morphology of the mutant colony is simpler than that of wild type PMID:20107600
- MIM2: null, systematic mutation set, YP sucrose plates, semi-smooth morphology compared to the fully wrinkled appearance of wt colonies PMID:22882838
- MIT1 (Mit1p): null, systematic mutation set, YP sucrose plates, smooth colonies compared to the fully wrinkled appearance of wt colonies PMID:22882838
- MNL1: null, systematic mutation set, YP sucrose plates, altered morphology compared to the wrinkled appearance of wt colonies PMID:22882838
- MNP1: null, systematic mutation set, YP sucrose plates, smaller and smoother colonies compared to the fully wrinkled appearance of wt colonies PMID:22882838
- MNR2: null, systematic mutation set, YP sucrose plates, very wrinkly morphology compared to the wrinkled appearance of wt colonies PMID:22882838
- MOB2 (Mob2p): null, classical genetics, scalloped colony edges and roughened surface; phenotype observed in native W303 background (bud4), b PMID:15947194; null, homozygous diploid, scalloped colony edges and roughened surface; phenotype observed in both native W303 background (bud PMID:15947194
- MRN1: null, systematic mutation set, YP sucrose plates, semi-smooth morphology compared to the fully wrinkled appearance of wt colonies PMID:22882838
- MSB2: null, classical genetics, decrease in the degree of colony structure relative to wt in late stage (day 5) colonies of F13, a s PMID:39637084
- MSC2: null, systematic mutation set, YP sucrose plates, semi-smooth morphology compared to the fully wrinkled appearance of wt colonies PMID:22882838
- MSN4: null, systematic mutation set, YP sucrose plates, some smooth sectors compared to the fully wrinkled appearance of wt colonies PMID:22882838
- MSS11: null, systematic mutation set, YP sucrose plates, larger, smoother colonies compared to the fully wrinkled appearance of wt colonies PMID:22882838
- MTG2: null, systematic mutation set, YP sucrose plates, altered morphology compared to the wrinkled appearance of wt colonies PMID:22882838
- NAT1: null, systematic mutation set, YP sucrose plates, semi-smooth and small colonies compared to the fully wrinkled appearance of wt colonies PMID:22882838
- NBP2: null, systematic mutation set, YP sucrose plates, smaller colonies but with a fully wrinkled appearance like wt colonies PMID:22882838
- NCS2: null, systematic mutation set, YP sucrose plates, semi-smooth and small colonies compared to the fully wrinkled appearance of wt colonies PMID:22882838
- NCS6: null, systematic mutation set, YP sucrose plates, semi-smooth morphology compared to the fully wrinkled appearance of wt colonies PMID:22882838
- NDT80 (transcription factor NDT80): null, systematic mutation set, YP sucrose plates, very wrinkly morphology compared to the wrinkled appearance of wt colonies PMID:22882838
- NPR1: null, systematic mutation set, YP sucrose plates, relatively small, and smoother colonies compared to the fully wrinkled appearance of wt colonies PMID:22882838
- NUC1: null, systematic mutation set, YP sucrose plates, semi-smooth morphology compared to the fully wrinkled appearance of wt colonies PMID:22882838
- OPI1: null, systematic mutation set, YP sucrose plates, semi-smooth and small colonies compared to the fully wrinkled appearance of wt colonies PMID:22882838
- PCL5 (Pcl5p): null, systematic mutation set, YP sucrose plates, semi-smooth and small colonies compared to the fully wrinkled appearance of wt colonies PMID:22882838
- PCS60 (Pcs60p): null, systematic mutation set, YP sucrose plates, larger, smoother colonies compared to the fully wrinkled appearance of wt colonies PMID:22882838
- PDR12: null, systematic mutation set, YP sucrose plates, semi-smooth and small colonies compared to the fully wrinkled appearance of wt colonies PMID:22882838
- PEP5: null, systematic mutation set, YP sucrose plates, smooth, yellow colonies compared to the fully wrinkled appearance of wt colonies PMID:22882838
- PET122: null, classical genetics, YEPLD medium (YEPD with low (0.5%) dextrose), morphology of the mutant colony is simpler than that of wild type PMID:20107600
- PEX25: null, systematic mutation set, YP sucrose plates, smooth edges compared to the fully wrinkled appearance of wt colonies PMID:22882838
- PEX35: null, systematic mutation set, YP sucrose plates, semi-smooth morphology compared to the fully wrinkled appearance of wt colonies PMID:22882838
- PMP3: null, systematic mutation set, YP sucrose plates, semi-smooth morphology compared to the fully wrinkled appearance of wt colonies PMID:22882838
- PMR1: null, systematic mutation set, YP sucrose plates, semi-smooth morphology compared to the fully wrinkled appearance of wt colonies PMID:22882838
- PMS1 (ATP-binding mismatch repair protein): null, systematic mutation set, YP sucrose plates, semi-smooth morphology compared to the fully wrinkled appearance of wt colonies PMID:22882838

Phenotype: colony appearance: abnormal
The appearance of colonies of cells growing on a solid substrate.
